Organism: Homo sapiens
Source: ChEA3 tissue library, hematopoietic
Content: genes co-expressed with the factor in samples of this tissue

Co-expressed genes (300):
SLC28A2, MOGAT3, WTAP, NPFFR1, KRT18P59, AAMDC, ACOXL, SLC1A6, MIER1, DRAXIN, PIGR, FNIP1, NPHP1, IAH1, CCDC27, AC073065.3, CFTR, MDM4, FER1L4, RGPD5, EID2B, SAMD5, Z97634.3, TNNT2, TAC4,
SULT2A1, TFAP4, KCTD19, GGT6, TCF23, CTC-543D15.1, HMGB1P39, STAC2, PRELID3A, PLA2G4C, PRKN, KIAA1671, MYH7B, KCNK3, P2RX5-TAX1BP3, ALDH1L1, CTRC, SYP, NOTO, GALNT16, ZNF382, RP11-820K3.3, TMEM130, PPP1CB, GLB1L3,
SIM2, CEP76, RP5-961K14.2, DACT3, PTBP2, AC016712.1, SLC7A14, AL365202.1, SLC30A2, HAP1, PHYHD1, PPP3CA, AC012454.4, FAM171B, KIRREL3, SCIN, HNRNPH1, LUZP2, IQANK1, DPPA3, ZNF345, RP11-382D8.5, GTF2IRD2, LGI1, ADAM29,
ARHGEF4, DNAJC18, RRN3P1, CIBAR1P2, AKR1D1, CNTNAP5, RP11-15G8.1, ERN2, AIPL1, FLT3LG, MAS1, SLC16A10, SLC29A4, CYP2B7P, NIPAL1, C1orf56, PDE4C, FRMPD3, ZNF726, YWHAQP5, TSLIG3C, RP1-296G17.3, FUT2, SSTR2, ARHGDIG,
MCOLN3, AC013470.8, FAM153A, STMND1, TACC2, OTUD7B, RPS6P20, PDE6B, TLK1, BMP7, IPO5P1, TRMT10B, IGSF1, PRR27, APOC1P1, NANOGP1, MIDEAS, WDR93, MANSC1, STRC, C2orf92, AL049794.1, ZNF969P, RP11-231P20.2, PGBD5,
RPLP0P2, RP11-484L7.1, LLNLF-187D8.1, ZNF843, C1QTNF2, RP11-58E21.1, TIPE1, FBXO27, MAPK1IP1L, ODAPH, PTK6, ATG10, PCDHGB8P, SCRG1, DENND2A, MARVELD3, PRELP, PCDHA5, CX3CL1, RPL21P122, SLC7A9, TRPV3, ZNF157, SPATA21, IL17RD,
DENND2C, PBLD, RP11-290L7.5, ZNF221, IYD, CHRNB4, POPDC1, RP1-223H12.5, RP11-347C12.1, SH2D3A, CIART, RIMS2, SLC25A34, BNIP3P28, MOBP, INGX, B3GALT5, HAMP, PRSS27, LEP, MMP24OS, KLC3, PSMD10P2, AGMAT, CYP1A2,
FBLIM1, PCK1, RO60, ZNF850, MAPT, STRA6, TTC16, GPLD1, ASGR1, SLC51A, CYP17A1, PSMC1P9, TRMT44, NIM1K, PLPP2, MTFMT, CCDC38, RP11-266L9.1, TINAGL1, ADAMTS7P4, KCNE4, DSG3, CHST6, OTUD6A, AC009967.3,
SLC52A1, MLPH, ACKR2, MYCBPAP, CYP20A1, CTD-2021A8.2, CA5A, UGT8, DNAL1, LRRD1, XPNPEP3, TMEM191C, FTLP10, RERG, CAGE1, RP11-339B9.1, ESR2, ATP6V0D2, RP11-503N18.5, BMPR1A, LLPH, FOXP2, AARD, CCDC198, FBXW10,
RBFOX3, SERF1A, C3orf70, NFASC, RAB36, PKD2L2, XKR4, RP13-198D9.4, SAA2, CELA2A, SLC1A2, TCF7L2, ACBD7, MKRN9P, GTF2IRD1, FRG1JP, CPAMD8, RP1-34L19.1, SEPTIN4, RP11-680E19.1, ST8SIA1, DOCK7, PTGES3P4, CA6, CLBA1,
CCDC40, PTEN, MDS2, SMYD4, MORN3, SCN3B, CFAP221, DNAJB13, LRRC74B, HACE1, LHFPL5, CTD-2521M24.13, FOXI3, LRRC56, RP11-809N15.3, WNK4, RP11-234A1.1, MAPK13, HMGN1P37, SPDYA, RAPGEF4, DHRS2, AC008132.13, TYRO3, STRN3,
TNNI1, NDE1P2, C5AR2, SV2C, TOR1AIP2, CEACAM19, NECTIN4, RPS11P6, PEAK3, MKLN1, TMC7, CPT1C, FER1L5, HERC2P8, TTYH1, XXBAC-BCX105G6.12, GRAMD2A, RP11-617J18.1, CA14, FAM3A, CATSPERB, HSD17B13, SLC67A1, SPIRE2, GABPB1

Transcription factor: ARID2 (AT-rich interaction domain 2)
